albinism
Homo sapiens, Harmonizome dataset HPO Gene-Disease Associations

An abnormal reduction in the amount of pigmentation (reduced or absent) of skin, hair and eye (iris and retina). (Human Phenotype Ontology, HP_0001022)

Link: http://compbio.charite.de/hpoweb/showterm?id=HP:0001022
Set type: phenotype
Association: gene-phenotype associations by mapping disease genes to disease phenotypes
Measurement: association by data aggregation

Genes (11):
AP3B1, BLOC1S3, CACNA1F, DTNBP1, EDNRB, EPG5, HPS1, HPS4, HPS5, HPS6, MITF
